NMB (Homo sapiens): relations recorded in curated interaction databases

NMB interacts with ACP3 (BioGRID) [PMID 33961781]; ALOX12B (BioGRID) [PMID 33961781]; ARMC8 (BioGRID) [PMID 33961781]; BIRC2 (IntAct/BioGRID) [PMID 25416956, 25910212, 32296183]; CCL3 (BioGRID) [PMID 33961781]; GADD45G (IntAct/BioGRID) [PMID 32296183]; GID8 (BioGRID) [PMID 33961781]; HSPA5 (BioGRID) [PMID 33961781]; MAEA (BioGRID) [PMID 33961781]; MAU2 (BioGRID) [PMID 33961781]; MKLN1 (BioGRID) [PMID 33961781]; MYCBP2 (BioGRID) [PMID 33961781]; NIPBL (BioGRID) [PMID 33961781]; NISCH (BioGRID) [PMID 33961781]; NMBR (BioGRID/HPRD) [PMID 8392057, 10544247]; PLA2G2D (BioGRID) [PMID 33961781]; PPP2R2D (BioGRID) [PMID 33961781]; PSME4 (BioGRID) [PMID 33961781]; RANBP10 (BioGRID) [PMID 33961781]; RANBP9 (BioGRID) [PMID 33961781]; RMND5A (BioGRID) [PMID 33961781]; RNF123 (BioGRID) [PMID 33961781]; S100A7 (BioGRID) [PMID 33961781]; SELENON (BioGRID) [PMID 33961781]; SERPINB3 (BioGRID) [PMID 33961781].
NMB interacts with SERPINB4 (BioGRID) [PMID 33961781]; TPP1 (HPRD) [PMID 15158442]; TXNL4B (BioGRID) [PMID 33961781]; UBAC1 (BioGRID) [PMID 33961781]; WDR26 (BioGRID) [PMID 33961781]; YPEL5 (BioGRID) [PMID 33961781]; ZMYND19 (BioGRID) [PMID 33961781].